Organism: Rattus norvegicus
Source: miEAA, miRWalk GO mature

microRNAs (15):
rno-miR-185-5p, rno-let-7b, rno-miR-320-3p, rno-let-7i-5p, rno-let-7d-3p, rno-miR-223-3p, rno-let-7b-5p, rno-let-7c-5p, rno-miR-129-5p, rno-miR-138-5p, rno-miR-338-3p, rno-miR-92a-3p, rno-let-7i, rno-miR-382-5p, rno-let-7a-5p

microRNA set: GO0005212 structural constituent of eye lens
